# INSM1 (INSM transcriptional repressor 1)

Organism: Homo sapiens
Source: ChEA3 tissue library, muscle
Content: genes co-expressed with the factor in samples of this tissue

Co-expressed genes (300):
NEUROG2, PRAMEF25, RP11-313I2.10, PRAMEF13, ZNF296, TRIM64FP, TRIM43CP, TRIM49C, PRAMEF36P, RFPL2, KHDC1L, ALYREF, NT5C1B-RDH14, RFPL1, RP11-366M4.8, PRAMEF33, CCNA1, TRIM43, PRAMEF9, RP11-56P9.4, TPRX1, SLC34A2, TPRX2, KRT19P1, PRAMEF26,
CTB-25J19.1, RP11-506B6.7, CTC-360J11.5, AC073135.2, TRIM64, NT5C1B, TRIM43B, CTD-2132H18.5, TRIM51CP, PNP, TRIM51BP, RP11-366M4.14, FAM90A27P, NXF1, FRG2B, RP11-432M8.2, PRAMEF15, RP11-554D14.4, FAM90A28P, PRAMEF8, NLRP4, KLF18, RP11-60C6.8, MBD3L5, KHDC1P1,
TRIM53CP, STARP1, HNRNPCL2, C1DP2, TRIM51EP, HNRNPCL3, ZSCAN4, RBBP6, RFPL3S, RP11-321E2.13, TRIM51, RP11-60C6.5, TRIM48, RP11-432M8.17, EOMES, ZSCAN5C, FAM90A25P, RFPL4B, RPL7P35, AC073135.3, TRIM51DP, FOXR1, RFPL3, TRIM64EP, RP11-257K9.8,
PRR23D2, ZNF705EP, ODC1, RP11-123G9.1, ZNF280A, PRAMEF28P, RP11-321E2.5, PRAMEF20, RP11-265D19.6, PRR23D1, DNTT, ZSCAN5DP, TRIM49B, FAM90A2P, CTC-512J14.5, PRAMEF14, PRSS58, BHLHE22, ZNF705A, FRG2, ZNF217, RP11-432M8.11, RP11-432M8.8, PRAMEF5, RP11-60C6.6,
RP11-432M8.13, SIAH1, PRAMEF6, ATP5PBP3, TAF4B, RP11-440D17.5, CTD-2325A15.3, GTF2F1, RBMXP4, TRIM51HP, ZNF705D, CTC-360J11.6, KDM4E, MBD3L2, ALPG, RP11-56P9.11, PRAMEF12, PRAMEF1, FAM90A17, RP11-360K13.2, FRG2EP, KLF17, TRIM51G, PRAMEF17, DUXA,
TRIM53BP, ZNHIT6, HNRNPCL1, RP11-735A19.2, DEFB119, AC004870.5, SSU72L4, RP11-321E2.6, LEUTX, SSU72L5, AC018892.8, RP11-10F11.3, PRAMEF11, RP11-432M8.9, ZSCAN5B, CTR9, RP11-707M1.9, RP11-432M8.3, RP11-440D17.1, DPPA3, USP17L8, TRIM51FP, RP11-738O11.9, RP11-72M10.5, PRAMEF18,
MBD3L3, FAM90A10, AL008723.1, SPANXN3, PRAMEF30P, TRIM53AP, NFYA, SRSF8, PRAMEF10, RP11-163O19.16, AC009237.4, DBR1, C1DP3, OR2B6, SLC10A4, FRG2C, AL031601.4, ZNF551, C1DP4, PRAMEF22, PHB1P11, ZNF705G, PRELID3BP4, SNAI1P1, RP11-107P7.1,
KRT8P50, RP11-366M4.19, RP11-357K9.2, SSU72L2, TFIP11, KLHL15, B3GALNT2P1, RP11-435F17.3, CLEC17A, PRAMEF7, TRIM64B, HMGB3P23, DUSP21, CTC-287O8.1, RP11-351I21.7, RP11-313I2.7, CKBP1, TRIM49D1, RP11-1236K1.8, ATP5PBP7, ZNF679, ZNF214, DDIAS, PRELID3BP6, FAHD2P1,
PRAMEF27, ZIM3, SPTY2D1, OR2W6P, SRRT, EIF4A3, RP11-314N2.2, EEF1A1P36, RP11-63E5.1, PRAMEF2, PSPN, RP11-72M10.8, PTP4A1, CTB-14A14.2, RP11-321E2.11, SIRT1, PRAMEF34P, TRIM49D2, BECN2, ARC, TAS2R2, ZNF735, TRIM64C, FBXO33, BRDTP1,
RP11-1195F20.7, RP11-1217F2.22, RP11-456P18.2, H1-6, ZNF705B, RP11-321E2.10, TRIM36, RP11-432M8.19, FAM90A13, FAM90A23, PRAMEF4, RP11-292I17.1, RP11-219H23.2, PIGHP1, SOX9, RP11-365H23.1, YTHDC1, MED26, RP11-88I21.1, PRAMEF32P, SETP21, SYNJ1, C8orf33, BRD2, RP11-471N19.1,
CT476828.11, CT476828.22, PABPN1, USP29, HOXB6, MAP2K4P1, FAM90A9, KPNA2, AC084121.17, RP11-707M1.1, RP11-366M4.6, EMBP1, AC005040.3, FOXO1B, BORA, UBTFL6, TRIM64DP, RP1-102E24.6, CDKN2AIP, UBE2SP2, RP1-131F15.2, PRR20A, PRR20B, PRR20D, PRR20E,
RP11-358N4.6, PIN1P1, PRAMEF35P, TMEM81, FRG2FP, TRIM49, PRR20C, RP11-707M1.7, TRIM60, OTX1, ALG1L9P, SSU72L6, TRPC5OS, AP000648.3, CCR8, LIPF, OXSR1, FAM218A, UBTFL7, RFPL4A, HNRNPF, RP11-432M8.4, EXOSC10, RP11-680E19.2, SPANXN5
